# DNA strand elongation involved in DNA replication

Organism: Xenopus tropicalis
Source: Gene Ontology annotations
Aspect: biological process
Evidence codes: IBA biological aspect of ancestor; IEA electronic annotation

The process in which an existing DNA strand is extended by activities including the addition of nucleotides to the 3' end of the strand, complementary to an existing template, as part of DNA replication.

Genes annotated directly (1):
- rfc3 (replication factor C subunit 3): acts upstream of or within, IEA

Genes annotated directly: involved in, IBA (5):
- mcm4 (minichromosome maintenance complex component 4)
- mcm7 (minichromosome maintenance complex component 7)
- pold2 (polymerase (DNA directed), delta 2, accessory subunit)
- pold3 (polymerase (DNA-directed), delta 3, accessory subunit)
- zmcm3 (Putative ortholog of dNA replication licensing factor MCM3)

Further genes annotated to more specific terms (6):
- gins1 (GINS complex subunit 1 (Psf1 homolog))
- lig1 (ligase I, DNA, ATP-dependent)
- lig3 (ligase III, DNA, ATP-dependent)
- pola1 (polymerase (DNA directed), alpha 1, catalytic subunit)
- pole (polymerase (DNA directed), epsilon, catalytic subunit)
- pole3 (polymerase (DNA directed), epsilon 3, accessory subunit)

Identifier: GO:0006271
Synonyms: DNA replication elongation
Parent terms: is a DNA strand elongation; part of DNA-templated DNA replication
Child terms with annotated genes: leading strand elongation (3); lagging strand elongation (3); DNA strand elongation involved in cell cycle DNA replication (1)
